attention deficit and disruptive behavior disorders
Homo sapiens, Harmonizome dataset GAD Gene-Disease Associations

Set type: disease
Association: gene-disease associations curated from genetic association studies
Measurement: genetic association by data aggregation from genome-wide association and other genetic association studies

Genes (7):
PKD1L3, KIRREL3, PKD1L2, MYRFL, PAWR, RGL1, ATP8B1
